Organism: Drosophila melanogaster
Source: Alliance of Genome Resources curated wild-type expression

Genes expressed here (1):
- Trpgamma (Transient receptor potential cation channel gamma): (adult stage, in situ reporter) PMID:26028119

Structure: leg mechanosensory bristle mechanosensory neuron
Mechanosensory neuron that has a dendrite in a mechanosensory bristle of the leg.
Identifier: FBbt:00048084
Parent terms: is a mechanosensory neuron of chaeta; is a adult mechanosensory neuron; is a adult PNS neuron
